GO term: riboflavin synthase activity
Species: Aspergillus nidulans FGSC A4
Database: Gene Ontology annotations
Description: Catalysis of the reaction: 2 6,7-dimethyl-8-(1-D-ribityl)lumazine + H+ = 5-amino-6-(D-ribitylamino)uracil + riboflavin.
Identifier: GO:0004746
Synonyms: vitamin B2 synthase activity
Parent terms: is a transferase activity, transferring alkyl or aryl (other than methyl) groups
Aspect: molecular function
Evidence codes: IBA biological aspect of ancestor; IEA electronic annotation

Genes annotated directly (1):
- ANIA_04231 (riboflavin synthase): enables, IBA; IEA
